Gene list: PMC9245788-Suppl TableS3-S5.docx-2-PM DM 1 DMPK
Species: Homo sapiens
Database: Enrichr library Rummagene kinases
Study: PMC9245788
Set type: gene sets mined from supplementary tables of open-access papers
Resource: https://rummagene.com/

Genes (49):
ENO1, CARS1, HPCAL1, UBE2S, CALR, FOSL2, JUNB, TNFRSF1A, PLP2, RHOB, TGIF1, BST2, FADS3, TRIM14, AGRN, SP110, TRAK2, SH2B3, MT2A, ADM, CHSY1, OAS2, SERPINH1, SRGN, IFITM2,
TGFBR2, OAS1, LHFPL2, ADAM17, TYMP, ATP1A1, CFB, EZR, SLC39A14, IRAK1, HERC6, GLRX, TENT5A, IRF7, ISG20, LY6E, KLF6, ODR4, PRR13, IL1R1, ACP2, PDLIM5, MT1X, IFITM3
